Organism: Homo sapiens
Source: Enrichr library Jensen TISSUES
Set type: genes or proteins expressed in a tissue or cell type
Resource: http://tissues.jensenlab.org/

Genes (14):
- LAT2 (linker for activation of T cells family member 2)
- NDUFB4 (NADH:ubiquinone oxidoreductase subunit B4)
- MRM2 (mitochondrial rRNA methyltransferase 2)
- CUL2 (cullin 2)
- ALG12 (ALG12 alpha-1,6-mannosyltransferase)
- ENPP3 (ectonucleotide pyrophosphatase/phosphodiesterase 3)
- TSPAN7 (tetraspanin 7)
- NDUFA6 (NADH:ubiquinone oxidoreductase subunit A6)
- PNCK (pregnancy up-regulated nonubiquitous CaM kinase)
- NPM1 (nucleophosmin 1)
- MIS18A (MIS18 kinetochore protein A)
- USP36 (ubiquitin specific peptidase 36)
- RETREG1 (reticulophagy regulator 1)
- NDUFB9 (NADH:ubiquinone oxidoreductase subunit B9)

Set: b19
